Organism: Rattus norvegicus
Source: Alliance of Genome Resources disease annotations
Evidence codes: IEA electronic annotation

Associated genes (1):
- Pln (phospholamban): implicated via orthology, IEA based on PLN (Hsa)

Disease: hypertrophic cardiomyopathy 18
A familial hypertrophic cardiomyopathy that has material basis in heterozygous mutation in the gene encoding phospholamban (PLN) on chromosome 6q22.1.
Identifier: DOID:0110324
Synonyms: cardiomyopathy familial hypertrophic 18; CMH18
Parent terms: is a familial hypertrophic cardiomyopathy
